Organism: Homo sapiens
Source: DGIdb

Targets (4):
- MRGPRX2 (MAS related GPR family member X2): agonist; GuideToPharmacology
- TACR1 (tachykinin receptor 1): agonist; GuideToPharmacology
- TACR2 (tachykinin receptor 2): agonist; GuideToPharmacology
- TACR3 (tachykinin receptor 3): agonist; GuideToPharmacology

Compound: SUBSTANCE P
